Organism: Danio rerio
Source: Alliance of Genome Resources disease annotations
Evidence codes: IEA electronic annotation

Associated genes (15):
- aicda (activation induced cytidine deaminase): marker via orthology, IEA based on AICDA (Hsa)
- cd68 (CD68 molecule): marker via orthology, IEA based on CD68 (Hsa)
- fgfr2 (fibroblast growth factor receptor 2): implicated via orthology, IEA based on FGFR2 (Hsa)
- foxp3a (forkhead box P3a): marker via orthology, IEA based on FOXP3 (Hsa)
- foxp3b (forkhead box P3b): marker via orthology, IEA based on FOXP3 (Hsa)
- itgb2 (integrin subunit beta 2): marker via orthology, IEA based on ITGB2 (Hsa)
- mhc2d8.45b1 (major histocompatibility complex class II d8.45b1): implicated via orthology, IEA based on HLA-DPB1 (Hsa)
- mhc2dab (major histocompatibility complex class II DAB gene): implicated via orthology, IEA based on HLA-DPB1 (Hsa)
- mhc2dbb (major histocompatibility complex class II DBB gene): implicated via orthology, IEA based on HLA-DPB1 (Hsa)
- mhc2dcb (major histocompatibility complex class II DCB gene): implicated via orthology, IEA based on HLA-DPB1 (Hsa)
- mhc2dgb (major histocompatibility complex class II DGB gene): implicated via orthology, IEA based on HLA-DPB1 (Hsa)
- mir146a (microRNA 146a): marker via orthology, IEA based on MIR146A (Hsa)
- ptena (phosphatase and tensin homolog A): implicated via orthology, IEA based on PTEN (Hsa)
- ptenb (phosphatase and tensin homolog B): implicated via orthology, IEA based on PTEN (Hsa)
- tp73 (tumor protein p73): implicated via orthology, IEA based on TP73 (Hsa)

Further genes annotated to more specific terms (17):
- btk (Bruton tyrosine kinase)
- calr (calreticulin)
- calr3a (calreticulin 3a)
- cd40 (CD40 molecule, TNF receptor superfamily member 5)
- cd79b (CD79b molecule, immunoglobulin-associated beta)
- dre-mir-21-1 (microRNA 21-1)
- dre-mir-21-2 (microRNA 21-2)
- fas (Fas cell surface death receptor)
- faslg (Fas ligand (TNF superfamily, member 6))
- gstm.1 (glutathione S-transferase mu, tandem duplicate 1)
- gstm.2 (glutathione S-transferase mu tandem duplicate 2)
- gstt1a (glutathione S-transferase theta 1a)
- gstt1b (glutathione S-transferase theta 1b)
- magt1 (magnesium transporter 1)
- myca (MYC proto-oncogene, bHLH transcription factor a)
- mycb (MYC proto-oncogene, bHLH transcription factor b)
- sod2 (superoxide dismutase 2, mitochondrial)

Disease: Epstein-Barr virus infectious disease
A viral infectious disease that has material basis in Human gammaherpesvirus 4 (Lymphocryptovirus humangamma4).
Identifier: DOID:2938
Synonyms: EBV Infection; EBV Infections; Epstein-Barr virus infection; Epstein-Barr Virus Infections; Human Herpes Virus 4 Infections; Human Herpesvirus 4 Infections
Parent terms: is a Herpesviridae Infections; is a Tumor Virus Infections
Child terms with annotated genes: X-linked immunodeficiency with magnesium defect, Epstein-Barr virus infection, and neoplasia (1); infectious mononucleosis (14); Burkitt lymphoma (9)
